Organism: Homo sapiens
Source: miEAA, miRPathDB WikiPathways mature

microRNAs (50):
hsa-miR-4265 hsa-miR-486-5p hsa-miR-138-5p hsa-miR-30c-5p hsa-miR-3117-3p hsa-miR-370-5p hsa-miR-487a-3p hsa-miR-518c-3p hsa-miR-33b-5p hsa-miR-6759-5p hsa-miR-6869-3p hsa-let-7b-3p hsa-let-7a-3p hsa-miR-429 hsa-miR-34a-3p hsa-let-7f-1-3p hsa-miR-208a-3p hsa-miR-33a-5p hsa-miR-19a-3p hsa-miR-18a-5p hsa-miR-200a-3p hsa-miR-208b-3p hsa-miR-3939 hsa-miR-541-5p hsa-miR-4783-5p
hsa-miR-933 hsa-miR-2277-5p hsa-miR-9-5p hsa-miR-8086 hsa-miR-141-3p hsa-miR-554 hsa-miR-4296 hsa-miR-98-3p hsa-miR-504-5p hsa-miR-27a-3p hsa-miR-200b-3p hsa-miR-4322 hsa-miR-223-3p hsa-miR-3167 hsa-miR-485-3p hsa-miR-6069 hsa-miR-876-5p hsa-miR-26a-5p hsa-miR-4643 hsa-miR-203a-3p hsa-miR-200c-3p hsa-miR-4787-3p hsa-miR-182-5p hsa-miR-1246 hsa-miR-17-5p

microRNA set: Circadian rhythm related genes
